UDP-alpha-D-glucose metabolic process
Pseudomonas aeruginosa PAO1, Gene Ontology annotations

The chemical reactions and pathways involving UDP-alpha-D-glucose, a substance composed of alpha-D-glucose in glycosidic linkage with uridine diphosphate.

Identifier: GO:0006011
Synonyms: UDP-glucose metabolism
Parent terms: is a nucleotide-sugar metabolic process
Aspect: biological process
Evidence codes: IEA electronic annotation

Genes annotated directly (1):
- galU (UTP-glucose-1-phosphate uridylyltransferase): involved in, IEA
